Organism: Homo sapiens
Source: Harmonizome dataset PhosphoSitePlus Substrates of Kinases
Set type: kinase
Association: substrate-kinase associations from low-throughput or high-throughput phosphoproteomics data
Measurement: association by data aggregation

Genes (2):
TP53, UPF1

Gene list: SMG1
SMG1 phosphatidylinositol 3-kinase-related kinase. This gene encodes a protein involved in nonsense-mediated mRNA decay (NMD) as part of the mRNA surveillance complex. The protein has kinase activity and is thought to function in NMD by phosphorylating the regulator of nonsense transcripts 1 protein. Alternatively spliced transcript variants have been described, but their full-length nature has yet to be determined. [provided by RefSeq, Mar 2013] (NCBI Entrez Gene Database, 23049)
Link: http://www.ncbi.nlm.nih.gov/gene/23049
